Organism: Homo sapiens
Source: miEAA, NPInter mature

microRNAs (8):
hsa-miR-29a-3p, hsa-miR-29b-2-5p, hsa-miR-29c-3p, hsa-miR-508-3p, hsa-miR-516a-3p, hsa-miR-516b-3p, hsa-miR-548b-3p, hsa-miR-664a-3p

microRNA set: TMEM136
